Gene set: Proteins with Altered Expression in Psoriatic Arthritis
Species: Homo sapiens
Database: Enrichr library Elsevier Pathway Collection
Set type: genes taking part in a curated pathway
Resource: http://www.transgene.ru/disease-pathways/

Genes (14):
CTSK CXCL8 FBXL19 IFNG IL12B IL17A IL1A IL22 IL23A IL6 NOS2 TNF TNFSF11 VEGFA
